microRNA set: PABPC3
Species: Homo sapiens
Database: miEAA, NPInter mature

microRNAs (1):
- hsa-miR-149-3p
